BHLHE40 (basic helix-loop-helix family member e40)
Homo sapiens, ChEA3 tissue library, retina

Content: genes co-expressed with the factor in samples of this tissue

Co-expressed genes (300):
ETS2, TRIM63, TGFBR3, SGK1, TC2N, FGFR2, IFITM3, EMP2, FAM110C, MPZL2, SLCO3A1, CDH19, FAM20A, ESRP1, KIAA0040, IRF6, CPB1, RBM47, STOM, HSD17B4, LGALS7, SCNN1A, RASAL1, NMRK1, CRYBG1,
ZNF886P, TOR1AIP1, C1orf116, GM2A, ITIH5, IL33, KCNJ8, LAD1, RIN2, FGFR3, SCNN1B, C1QTNF1, SLC9B2, PMP22, HTR2C, OR4A16, SACK1B, HGD, ARHGEF37, MMP27, BOLA3P2, ANKRD29, XXBAC-BPG118E17.10, ITGA6, SLC25A18P1,
CCDC69, CXCL16, KLK5, PTPN6, KLK6, ST6GALNAC1, RP11-903H12.5, TPD52L1, CHI3L1, ELOVL7, IRF4, F11R, ARHGEF3, NTN1, DSP, STIM1, TMEM144, TBC1D1, ITPKB, TNFAIP8, SERPINB9, SCARF1, MLANA, PGR, CD302,
CHI3L2, KLK12, LYN, TP63, PLD1, NFE2L2, MOCS1, MITF, SLC25A30, IFITM1, PRRG4, CLDN17, MPZL3, CH17-212P11.5, SPINK5, CPQ, HMGCL, CFH, SCEL, FRRS1, SOCS3, STXBP2, DIAPH2, IL20RA, HPGD,
C1S, SLC38A11, PDGFD, ITPR1, LYPD3, ASAH1, LMX1B, MUC15, BCL6, RAB27A, CNFN, EPAS1, C4A, CD163, AEBP1, TMPRSS4, SRD5A2, FKBP5, NUDT7, CFB, KRTDAP, LCTL, FZD4, SLC13A4, TSKU,
BOC, IGHV3-19, PRODH, PPL, TSC22D3, NPFFR1, EHHADH, LIPG, RIPK4, COLEC12, TRAV20, MYH14, SIGLEC1, PCK1, PLBD1, SPINT1, TFPI2, POF1B, MT1A, LYVE1, FMO4, SERPINB1, S100A2, APOD, LGSN,
BFSP1, TGFB3, EHF, PPARGC1A, YWHAEP7, CRYBA1, BFSP2, UPK1B, SLC35G1, MARCO, GJA3, PPFIBP2, CRYBB2, CRYBA2, CRYBA4, GS1-410F4.5, LIPF, PPP2R5A, HCAR3, CRYBB1, TPP1, CERS3, CTSO, MUC22, LRRC1,
HFE, SYT17, RNLS, S100A14, SLC28A3, DSG3, CRYGS, CD209, LNX2, B3GNT7, SULT2B1, TANGO2, MIP, KRT24, KRT5, CSTA, SLC7A2, RASGRP3, LEPR, EPB41L4B, EVPL, APOLD1, CALML5, TMEM114, S100A9,
COL17A1, ITM2B, MBP, PI3, EDA, TRAF3IP2, GPR15LG, MMP3, TNFSF10, RARRES1, CLCA2, BARX2, CEACAM6, CHPT1, CCL21, MUC21, SLC4A4, TNS4, GJA8, SLC24A5, IFITM2, BLNK, PLA1A, IGHV4-55, SLC44A4,
PRX, LHFPL6, OVOL1, CEBPD, LEPROTL1, OSBPL1A, BTN2A2, CSF3, HCAR2, CRYBB3, SELENBP1, KRT14, AC005682.6, AL031664.1, SAA2, SERPING1, SLC13A3, CSF1R, DEFB4A, QPRT, SAA1, ACAT1, CAMP, RNF13, ADGRF4,
MMP10, FMO1, TRAPPC2P10, TMTC1, SPRR2E, STAP2, LAMP2, SERPINB3, GJB2, CSTB, PLD5, ST14, AC007325.2, FGFBP1, CREG1, HVCN1, DHRS3, SLC7A8, C1R, LIMD1, ALOX15B, AQP5, RORC, FOXC1, KRT17,
S1PR1, MGST2, OPA3, CBLC, MRC1, SASH1, OR4A12P, CYTH4, CRYAB, LGALS7B, IGHV3OR16-8, LIM2, LDLRAP1, TEX2, APOBEC3A, GALNT3, TMEM109, ADTRP, ERMP1, ARHGEF6, PLA2G2A, CRNN, TYRP1, RP11-380D15.2, RASSF6
